# NONHSAG015152

Organism: Homo sapiens
Source: miEAA, NPInter mature

microRNAs (25):
hsa-miR-106a-3p, hsa-miR-106b-3p, hsa-miR-132-3p, hsa-miR-144-3p, hsa-miR-146a-3p, hsa-miR-146b-5p, hsa-miR-181b-3p, hsa-miR-204-3p, hsa-miR-20b-3p, hsa-miR-211-3p, hsa-miR-212-5p, hsa-miR-217-5p, hsa-miR-219a-5p, hsa-miR-300, hsa-miR-340-5p, hsa-miR-378c, hsa-miR-381-3p, hsa-miR-410-3p, hsa-miR-4262, hsa-miR-495-3p, hsa-miR-519d-3p, hsa-miR-526b-3p, hsa-miR-5688, hsa-miR-874-3p, hsa-miR-93-3p
